Organism: Xenopus tropicalis
Source: Gene Ontology annotations
Aspect: biological process
Evidence codes: IBA biological aspect of ancestor; IEA electronic annotation

Genes annotated directly (4):
- esr2: acts upstream of or within, IEA | involved in, IBA
- esr1: involved in, IBA
- gper1: involved in, IBA
- trip4 (thyroid hormone receptor interactor 4): involved in, IBA

GO term: estrogen receptor signaling pathway
A nuclear receptor-mediated signaling pathway initiated by an estrogen binding to an intracellular receptor of the nuclear receptor protein family, and ending with regulation of a downstream cellular process, e.g. transcription.
Identifier: GO:0030520
Synonyms: intracellular estrogen receptor signaling pathway; nuclear receptor-mediated estrogen signaling pathway
Parent terms: is a nuclear receptor-mediated steroid hormone signaling pathway
